Goblet cells, Lung
Homo sapiens, singleCellBase

Subtypes: Goblet-like secretory
Papers: In Vitro and In Vivo Development of the Human Airway at Single-Cell Resolution | Proliferating SPP1/MERTK-expressing macrophages in idiopathic pulmonary fibrosis | Single-cell analysis reveals fibroblast heterogeneity and myofibroblasts in systemic sclerosis-associated interstitial lung disease | Host-Viral Infection Maps Reveal Signatures of Severe COVID-19 Patients
Tissue: Lung

Markers, PMID 32109386 (40):
BMPR1B, BPIFB1, CAPN8, CEACAM5, CEACAM6, CP, CREB3L1, DEFB1, FAM3D, FCGBP, GALNT, GSTA1, GSTA2, HBM, HCK, HLA-DRA, IRAG2, ITLN1, KLK11, LCN2, LYZ, MT3, MUC5B, PIGR, RARRES1,
RP11-1143G9.4, RP11-294O2.2, S100P, SCGB3A1, SFTPA2, SLC4A4, SLPI, SPDEF, SPINK5, TENT5C, TFF3, TGM2, TSPAN8, XBP1, ZG16B

Markers, PMID 31221805 (1):
MUC5B

Markers, PMID 31405848 (1):
SCGB3A1

Markers, PMID 32479746 (1):
MUC5B
